Compound: GSK973
Species: Homo sapiens
Database: Probes & Drugs

Targets (32):
- ATAD2 (ATPase family AAA domain containing 2): biochemical pActivity 4.5
- ATAD2B (ATPase family AAA domain containing 2B): biochemical pActivity 4.5
- BAZ2A (bromodomain adjacent to zinc finger domain 2A): biochemical pActivity 5.5
- BAZ2B (bromodomain adjacent to zinc finger domain 2B): biochemical pActivity 5.1
- BPTF (bromodomain PHD finger transcription factor): biochemical pActivity 4.5
- BRD1 (bromodomain containing 1): biochemical pActivity 4.5
- BRD2 (bromodomain containing 2): inhibitor; biochemical pActivity 6.4
- BRD3 (bromodomain containing 3): inhibitor; biochemical pActivity 6.5
- BRD4 (bromodomain containing 4): inhibitor; biochemical pActivity 7.47
- BRD7 (bromodomain containing 7): biochemical pActivity 4.5
- BRD8 (bromodomain containing 8): biochemical pActivity 4.5
- BRD9 (bromodomain containing 9): biochemical pActivity 5.7
- BRDT (bromodomain testis associated): inhibitor; biochemical pActivity 6.4
- BRPF1 (bromodomain and PHD finger containing 1): biochemical pActivity 4.5
- BRPF3 (bromodomain and PHD finger containing 3): biochemical pActivity 4.5
- BRWD1 (bromodomain and WD repeat domain containing 1): biochemical pActivity 4.5
- CCL2 (C-C motif chemokine ligand 2): biochemical pActivity 7.3
- CECR2 (CECR2 histone acetyl-lysine reader): biochemical pActivity 5.5
- CREBBP (CREB binding lysine acetyltransferase): biochemical pActivity 4.6
- DRD2 (dopamine receptor D2): biochemical pActivity 6.05
- DRD3 (dopamine receptor D3): biochemical pActivity 6.59
- DRD4 (dopamine receptor D4): biochemical pActivity 6.02
- EP300 (EP300 lysine acetyltransferase): biochemical pActivity 4.5
- KAT2A (lysine acetyltransferase 2A): biochemical pActivity 4.7
- KAT2B (lysine acetyltransferase 2B): biochemical pActivity 4.5
- PBRM1 (polybromo 1): biochemical pActivity 4.85
- SMARCA2 (SWI/SNF related BAF chromatin remodeling complex subunit ATPase 2): biochemical pActivity 4.8
- SMARCA4 (SWI/SNF related BAF chromatin remodeling complex subunit ATPase 4): biochemical pActivity 4.8
- TAF1 (TATA-box binding protein associated factor 1): biochemical pActivity 6.4
- TAF1L (TATA-box binding protein associated factor 1 like): biochemical pActivity 5.7
- TRIM24 (tripartite motif containing 24): biochemical pActivity 4.5
- TRIM33 (tripartite motif containing 33): biochemical pActivity 4.5
